# YKG1

Organism: Homo sapiens
Source: Harmonizome dataset DepMap CRISPR Gene Dependency
Set type: cell line
Association: gene-cell line associations by sensitivity of cell line to gene knockdown
Measurement: relative cell proliferation

Glioblastoma cell line (Cancer Dependency Map)

Genes (442):
PGAP2, GAS2L1, NHERF2, LBX1, DCAF4, TECPR2, MET, IGFBP1, NDST1, FMNL2, FBXW10, KCNJ11, TMEM170A, OR5H14, ID3, SLC2A11, LHB, YIPF7, SACS, ABI3, GLRX2, AGO1, RPL3L, OLFML2A, ARHGEF15,
PNMA1, CH25H, SESTD1, LRRC7, STAG1, PIGV, ZDHHC23, AASDH, RGL2, CALHM3, HTRA1, OR2L2, UBALD2, NLGN2, PTGER1, FOXF1, DMBX1, IL2RB, LIMK2, MGST2, ZSCAN23, PUS3, CAPN11, SLC4A10, PFKM,
DPH5, HOXB3, KIF15, B3GALT6, GTF2IRD1, LRATD1, EFHD2, HS3ST6, KRTAP5-10, LAG3, C3orf52, SSTR4, PIGK, FAM53A, GPC1, SUPT3H, TNRC18, UBE2L6, RHOBTB3, SOBP, OCEL1, MESD, PLXNB2, FBXO21, OR2H1,
FOXA2, ERAP1, DRC11, TRPM4, ARMH2, CYP27A1, CLEC14A, MAP3K3, ANKS6, CPD, ARK2C, ADGRG4, ZNF317, B3GNT9, SYTL1, DIPK2B, QTGAL, C16orf89, ADGRA2, CHRNA3, PLOD2, AKAP8L, PLXNA4, ZSCAN20, GKN2,
LHX9, C12orf75, FICD, SPATA46, ENTPD1, YIPF5, JPH3, ODF4, TNS3, AMZ1, SLC16A8, LYPD6B, C1orf74, DOK1, GAB1, DNM3, ZNF580, TRMT2A, SLC38A7, RHAG, RIT1, AKNA, KCNT2, ZNF618, PCDHB7,
DNAJC24, CCDC90B, DZANK1, PECR, ZC3H10, SRMS, UBE4B, CRTAM, NOD2, NACC1, BTN3A1, YES1, ANO8, KDELR2, NUDT11, ILRUN, RCOR3, THAP6, RAB18, STAU1, BMPR1A, PLA2G12B, OAS3, OR52H1, WRNIP1,
IL36R, STXBP2, RALBP1, FOXP4, CYP2D6, PIAS4, ITGAE, ZSCAN10, ONECUT3, IFT140, UNC5B, ACAN, IFFO1, AMFR, SLC66A3, NR2E1, AMIGO3, UBALD1, FA2H, SOS2, FLRT1, RAB1A, TECPR1, ARHGAP32, AASDHPPT,
ARID1B, STXBP5, KMT2B, SMPD4, RTL8C, C3orf62, OR2T4, OCA2, SPATA31A1, NPVF, FBXO9, NFE2L1, GIPC1, SMARCC2, CEP76, ULK3, PPIP5K2, CCHCR1, GJB5, KY, DPRX, KIAA0930, KCNG2, ADGRB1, DET1,
PIGS, FGF2, ERO1B, SLC35G2, EPHA5, VWA1, FAT2, LRGUK, PIGC, FURIN, VWA2, SLC2A4, TENT5B, CHSY3, FAM177B, GNAI2, TEX29, PSME3, HK1, UGT1A4, CLDN22, ZNF622, SLC6A1, ADCK2, DDX19A,
C1orf115, PERP, MARCHF11, TMEM41A, KCNK10, HOXD12, CASKIN1, DIPK2A, XRCC1, SMARCD2, OR1C1, PRDM12, DHX32, MYOZ3, SOX2, NUAK1, ABCA7, STAB2, PLCD4, RILP, CD3G, GH2, HDHD5, SDC2, ZNF567,
TIGD2, IER3IP1, SUSD1, NDRG4, AKAP7, RAD50, TCERG1L, BTBD3, ZFYVE27, ZNF597, WHAMM, PIGO, EXT2, HS2ST1, RANBP3, CENPU, CIB2, ZMYM2, OGFRL1, PLEKHH3, PLEKHA6, ANK2, ULK2, OR56B1, TAF3,
CCND3, LPAR1, TDP2, PAFAH2, KCNK1, SLC30A1, STUM, SLC39A9, POC1A, CDC42BPA, TRIM28, NGRN, LMNA, FYN, EXT1, COP1, CBLN2, DDI2, POTEH, SEC14L5, MPV17L2, APLN, KCTD6, CKMT2, CCNF,
NACAD, NAF1, PHF6, ANKRD34C, TEX35, NR5A1, DNAJC16, SREBF1, ZNF44, NAGA, SUMO3, USP20, ADAMTS9, SLC49A4, IL1RN, NRN1, MCUR1, GLDC, DPH6, PAG1, TSPAN3, GNAI3, TBC1D20, SRC, WIPI2,
IL22RA1, SAMD14, STX11, DAPK3, TEAD1, CCNT2, FOXK1, PUM1, ZDHHC12, HKDC1, HPCAL1, LY6D, RAMP2, BORCS6, MBD3L1, CA14, OR2T6, CEMP1, EBAG9, LMNB1, FASN, RHOXF2, ADAT2, FSCN3, RNASEH2C,
ADGRL3, ACADS, THUMPD1, RBFA, CCL3, PRRC2C, ARFGAP1, ENTREP2, NEURL1B, PDK2, RASL11A, PKLR, NOL3, RBP4, GJA3, RASGRF1, NPBWR1, PMVK, OXR1, IRX5, TARBP2, A3GALT2, SCAF4, WNT7A, CTC1,
ZNF784, GOLGA6L6, SLC41A2, OLIG2, GSDMC, SSH3, PGRMC1, IRGQ, KRTAP4-8, SDC1, PPP1R26, XKR6, FGFR1, UFSP2, ADGRL4, ACSL3, COL7A1, ACOT12, LTK, SLC3A1, KPLCE, PVR, GET4, WASHC2A, CIRBP,
COG7, LCN10, ZIM2, WDR44, CNTRL, EFNA5, CCDC6, C20orf96, MEN1, RIMS1, RAB11B, SLC18A1, PI15, JAML, CRK, MYL6, GOLGA5, FAM13B, CABCOCO1, TMEM9, RTN4RL1, HEATR3, CKAP2, OR2J3, PDZD7,
MYO1E, PIP5K1C, TSC22D4, LUM, DENND2D, GGA3, PRR22, SRL, DAG1, DEFB135, AXL, H2AC25, ILK, LRRC58, CATIP, APOC1, SPMIP10

Link: https://depmap.org/portal/cell_line/ACH-000570
